Organism: Homo sapiens
Source: GenCC gene-disease validity submissions

Genes (1):
- HOXB1 (homeobox B1): moderate (autosomal recessive, Ambry Genetics); strong (autosomal recessive, Labcorp Genetics (formerly Invitae)) PMID:8898234 PMID:8967950; strong (autosomal recessive, G2P) PMID:22770981; strong (autosomal recessive, PanelApp Australia) PMID:22770981 PMID:26007620

Disease: facial paresis, hereditary congenital, 3
Identifier: MONDO:0013880
